# tertiary granule membrane

Organism: Homo sapiens
Source: Harmonizome dataset GO Cellular Component Annotations 2025
Set type: cellular component
Association: gene-cellular component associations from curated gene annotations
Measurement: association by literature curation

The lipid bilayer surrounding a tertiary granule. (Gene Ontology, GO_0070821)

Genes (73):
ADAM10, ADAM8, ANO6, ATP11A, ATP6AP2, ATP6V0C, ATP8B4, CD177, CD300A, CD33, CD47, CD53, CD59, CD93, CEACAM1, CEACAM8, CHRNB4, CLEC12A, CLEC4C, CLEC4D, CLEC5A, COPB1, CYBA, CYBB, CYSTM1,
DYNLL1, FCAR, FCER1G, FPR2, FRMPD3, GAA, GPR84, HGSNAT, ITGAM, ITGAX, ITGB2, KCNAB2, LAIR1, LAMTOR2, LAMTOR3, LILRA3, LILRB2, MCEMP1, MGAM, NBEAL2, NRAS, OLR1, PLAU, PRKCSH, PTAFR,
PTPRB, RAB14, RAP2B, RAP2C, SERPINB6, SIGLEC14, SIGLEC5, SIRPA, SLC11A1, SLC2A3, SNAP23, SNAP25, STBD1, STOM, SVIP, TARM1, TMC6, TMEM63A, TRPM2, TSPAN14, UBR4, VAMP1, VAMP8

Link: http://amigo.geneontology.org/amigo/term/GO:0070821
